negative regulation of mesenchymal stem cell proliferation (GO:1902461)
Mus musculus, miEAA, GO Annotations mature

microRNAs (1):
- mmu-miR-195a-5p
